pre-mRNA binding
Xenopus laevis, Gene Ontology annotations

Binding to a pre-messenger RNA (pre-mRNA), an intermediate molecule between DNA and protein that may contain introns and, at least in part, encodes one or more proteins. Introns are removed from pre-mRNA to form a mRNA molecule.

Identifier: GO:0036002
Parent terms: is a RNA binding
Child terms with annotated genes: pre-mRNA 5'-splice site binding (1); pre-mRNA 3'-splice site binding (1); pre-mRNA branch point binding (1); pre-mRNA intronic binding (2)
Aspect: molecular function
Evidence codes: ISS sequence or structural similarity

Genes annotated directly (3):
- arglu1.S (arginine and glutamate rich 1 S homeolog): enables, ISS
- rbm22.S (RNA binding motif protein 22 S homeolog): enables, ISS
- zc3h14.S (zinc finger CCCH-type containing 14 S homeolog): enables, ISS

Further genes annotated to more specific terms (5):
sf1.S rbm24.S snrpc.S rbm24.L slu7.L
